Organism: Mus musculus
Source: miEAA, miRWalk Organs mature

microRNAs (1):
- mmu-miR-21a-5p

microRNA set: Esophagus
